# TEX14 (testis expressed 14, intercellular bridge forming factor)

Organism: Homo sapiens
Source: KEA3, ARCHS4.coexp library
Content: genes co-expressed with the kinase across public RNA-seq samples

Co-expressed genes (300):
ACSBG2, ACTL7A, ACTL7B, ACTRT2, ADAD1, ADAD2, ADAM32, AIFM1P1, AKAP4, AKR1B15, ALG13, ALMS1, ANHX, ANKRD20A8P, ANKRD26P1, ANKRD30B, ANKRD31, ANKRD62, ANKRD7, ASB17, ASZ1, AXDND1, BEND2, BOD1L2, BRDT,
CABS1, CABYR, CALR3, CATSPERG, CCDC122, CCDC144A, CCDC169, CCDC187, CCDC62, CCDC63, CCDC73, CCNB3, CFAP69, CFAP92, CLK2P1, CPAP, CST8, CST9L, CT45A6, CT47A6, CT47B1, CUL3, CYB5R4, CYLC1, DAZL,
DCAF4L2, DDHD1, DDX4, DDX43, DMRT1, DMRTB1, DMRTC2, DNAH17, DNAJB8, DPEP3, DRC2, DRICH1, DUSP21, DYNAP, EFCAB6, EPPIN, ERVW-1, ESCO2, FAM186A, FAM187B, FAM217A, FAM228A, FAM228B, FAM9C, FBXO15,
FBXO24, FKBP6, FRK, FSCB, GADL1, GARIN1B, GARIN3, GARIN4, GARIN6, GGNBP1, GK2, GLIPR1L2, GOLGA6A, GOLGA6B, GOLGA8DP, GOLGA8F, GOLGA8G, GSG1, GSG1L2, GTF2A1L, GTF2IP12, GTF2IP20, GTSF1L, H1-6, H1-7,
H2AC1, H2BC1, H2BC2P, HDGFL1, HENMT1, HERC5, HORMAD1, HORMAD2, HOXD1, HSF2BP, HSPA1L, IGFL4, IGHV3-47, INCA1, INO80C, INTU, IRAK2, IRGC, IZUMO3, IZUMO4, KASH5, KIF2B, LCA5L, LDHC, LELP1,
LRTM3, LUZP4, LYZL2, M1AP, MAEL, MAGEC1, MAJIN, MARCHF10, MEIKIN, MEIOSIN, MORC1, MOV10L1, MROH2B, MTCYBP29, MTCYBP5, MTND4LP12, MYCBPAP, NEK2P2, NPAP1, NSUN4, NUP210L, NXNL2, ODF1, OR2H1, OR4F6,
OR4N4, OR52E3P, PAGE2B, PDCL2, PDHA2, PGK2, PHF7, PHF8, PIWIL1, PIWIL2, PKDREJ, PLCZ1, PLEKHN1, PNLDC1, POLR1HASP, POTEC, POTED, PRM1, PRM2, PSMA8, PTPN20, RAD51AP2, RANBP17, RANBP9, RBBP8,
RBM22P3, RBM46, RBMXL2, REC114, RGPD1, RGPD2, RGPD3, RGPD6, RGPD8, RGS22, RIMBP3, RLIMP1, RNF151, RNF17, RNF212B, ROPN1B, RPL31P53, S100PBP, SECISBP2, SF3A3P1, SHCBP1L, SIGLECL1, SLC25A31, SLC2A14, SLC4A1AP,
SMC1B, SMC3, SNX33P1, SOX30, SPACA1, SPACA4, SPATA19, SPATA22, SPATA31A1, SPATA31A3, SPATA31C1, SPATA31C2, SPATA31D1, SPATA31D3, SPATA31D5P, SPATA31F1, SPATA31F3, SPATA8, SPCS2P3, SPDYA, SPEM1, SPMIP9, SPO11, SPZ1, SSMEM1,
STAG3, STK31, SUN5, SYCE1, SYCP1, SYCP2, SYCP3, TBC1D28, TBC1D3B, TCP11, TDRD1, TDRD10, TDRD15, TDRD5, TDRD6, TDRD9, TEKT5, TENT5D, TEX12, TEX13D, TEX15, TEX19, TEX35, TEX38, TEX9,
TFDP3, TIGD1, TKTL1, TKTL2, TNP1, TOPAZ1, TP53TG3, TP53TG3D, TP53TG3F, TPD52L3, TPH2, TPPP2, TPRXL, TPTE, TPTE2P2, TPTE2P3, TRAPPC3L, TRIM42, TSACC, TSKS, TSPAN16, TSPY2, TSPY7P, TSPYL6, TSSK6,
TTC34, TTLL8, TUBA3C, TUBA3D, TUBA3E, TXNDC2, UBE2U, UBQLN3, USP31, USP6, VN1R32P, VN1R87P, VPS26AP1, WDR87, YBX2, ZBTB43, ZCWPW1, ZIM2, ZNF200, ZNF280C, ZNF471, ZNF541, ZNF829, ZNF99, ZPBP2
